# dystransthyretinemic hyperthyroxinemia

Organism: Xenopus tropicalis
Source: Alliance of Genome Resources disease annotations
Evidence codes: IEA electronic annotation

A hyperthyroxinemia that is characterized by an increased affinity for thyroxine (T4) by transthyretin in clinically euthyroid individuals and that has material basis in heterozygous mutation in the TTR gene on chromosome 18q12.

Associated genes (1):
- ttr (transthyretin): implicated via orthology, IEA based on TTR (Hsa)

Identifier: DOID:0080219
Synonyms: DTTRH; dysprealbuminemic hyperthyroxinemia; dystransthyretinemic euthyroidal hyperthyroxinemia; euthryroidal hyperthyroxinemia 2
Parent terms: is a autosomal dominant disease; is a hyperthyroxinemia
